energy coupled proton transport, down electrochemical gradient (GO:0015985)
Drosophila melanogaster, FlyEnrichr library GO Biological Process 2018

Set type: genes annotated to a Gene Ontology biological process

Genes (13):
- ATPsynbetaL (ATP synthase, beta subunit-like)
- sun (stunted)
- ATPsynepsilonL (ATP synthase, epsilon subunit-like)
- ATPsyngamma (ATP synthase, gamma subunit)
- ATPsynbeta (ATP synthase, beta subunit)
- ATPsynC (ATP synthase, subunit C)
- blw (bellwether)
- ATPsynD (ATP synthase, subunit D)
- ATPsynE (ATP synthase, subunit E)
- ATPsyndelta (ATP synthase, delta subunit)
- ATPsynGL (ATP synthase, subunit G-like)
- ATPsynB (ATP synthase, subunit B)
- ATPsynG (ATP synthase, subunit G)
